Organism: Homo sapiens
Source: Harmonizome dataset COSMIC Cell Line Gene CNV Profiles
Set type: cell line
Association: gene-cell line associations by copy number variation of gene across cell lines
Measurement: copy number variation by microarray

Low copy number (2):
TRGC2, TARP

Set: SR
